# autosomal recessive pyridoxine-refractory sideroblastic anemia 2

Organism: Homo sapiens
Source: Rat Genome Database disease ontology annotations
Evidence codes: EXP inferred from experiment; IAGP association of genotype and phenotype

A sideroblastic anemia that is characterized by microcytic hypochromic anemia and iron overload, and has material basis in autosomal recessive inheritance of mutation in the SLC25A38 gene.

Genes annotated directly (2):
- GLRX5 (glutaredoxin 5): EXP from CTD
- SLC25A38 (solute carrier family 25 member 38): EXP from CTD; IAGP from OMIM; IAGP from ClinVar PMID:19412178; 2 more

Identifier: DOID:0060065
Synonyms: autosomal recessive pyridoxine-refractory sideroblastic anaemia 2; pyridoxine-refractory autosomal recessive sideroblastic anaemia; pyridoxine-refractory autosomal recessive sideroblastic anemia; pyridoxine-refractory sideroblastic anemia 2; SIDBA2; SIDEROBLASTIC ANEMIA 2
Parent terms: is a autosomal recessive disease; is a sideroblastic anemia
